CELSR3
Homo sapiens, Enrichr library BioPlex 2017

Set type: proteins that physically interact with the named protein or belong to its complex
Resource: http://bioplex.hms.harvard.edu/

Genes (11):
- CDC50B (cell division cycle 50 P4-ATPase accessory subunit B)
- DKKL1 (dickkopf like acrosomal protein 1)
- PCDH20 (protocadherin 20)
- PCDHB11 (protocadherin beta 11)
- PCDHGB1 (protocadherin gamma subfamily B, 1)
- PCDHGB4 (protocadherin gamma subfamily B, 4)
- PSG1 (pregnancy specific beta-1-glycoprotein 1)
- PSG8 (pregnancy specific beta-1-glycoprotein 8)
- PSG9 (pregnancy specific beta-1-glycoprotein 9)
- SIRT6 (sirtuin 6)
- XAGE1A (X antigen family member 1A)
